aplasia/hypoplasia involving forearm bones
Homo sapiens, Harmonizome dataset HPO Gene-Disease Associations

Absence (due to failure to form) or underdevelopment of one or more forearm bones. (Human Phenotype Ontology, HP_0006503)

Link: http://compbio.charite.de/hpoweb/showterm?id=HP:0006503
Set type: phenotype
Association: gene-phenotype associations by mapping disease genes to disease phenotypes
Measurement: association by data aggregation

Genes (75):
- ATR (ATR checkpoint kinase)
- B2M (beta-2-microglobulin)
- BMPR1B (bone morphogenetic protein receptor type 1B)
- BRCA2 (BRCA2 DNA repair associated)
- BRIP1 (BRCA1 interacting DNA helicase 1)
- CCNQ (cyclin Q)
- CHD7 (chromodomain helicase DNA binding protein 7)
- CHN1 (chimerin 1)
- CHST3 (carbohydrate sulfotransferase 3)
- COL2A1 (collagen type II alpha 1 chain)
- DHCR7 (7-dehydrocholesterol reductase)
- DHODH (dihydroorotate dehydrogenase (quinone))
- DLX3 (distal-less homeobox 3)
- DYNC2H1 (dynein cytoplasmic 2 heavy chain 1)
- EIF4A3 (eukaryotic translation initiation factor 4A3)
- ERCC4 (ERCC excision repair 4, endonuclease catalytic subunit)
- ESCO2 (establishment of sister chromatid cohesion N-acetyltransferase 2)
- EXT1 (exostosin glycosyltransferase 1)
- EXT2 (exostosin glycosyltransferase 2)
- FANCA (FA complementation group A)
- FANCB (FA complementation group B)
- FANCC (FA complementation group C)
- FANCD2 (FA complementation group D2)
- FANCE (FA complementation group E)
- FANCF (FA complementation group F)
- FANCG (FA complementation group G)
- FANCI (FA complementation group I)
- FANCL (FA complementation group L)
- FANCM (FA complementation group M)
- FGF10 (fibroblast growth factor 10)
- FGFR1 (fibroblast growth factor receptor 1)
- FGFR2 (fibroblast growth factor receptor 2)
- FGFR3 (fibroblast growth factor receptor 3)
- FKBP10 (FKBP prolyl isomerase 10)
- FLNB (filamin B)
- GDF5 (growth differentiation factor 5)
- GPC6 (glypican 6)
- HOXD13 (homeobox D13)
- IHH (Indian hedgehog signaling molecule)
- JAG1 (jagged canonical Notch ligand 1)
- LMBR1 (limb development membrane protein 1)
- LRP4 (LDL receptor related protein 4)
- MIPOL1 (mirror-image polydactyly 1)
- MMP13 (matrix metallopeptidase 13)
- MMP9 (matrix metallopeptidase 9)
- MYH3 (myosin heavy chain 3)
- NIPBL (NIPBL cohesin loading factor)
- NPR2 (natriuretic peptide receptor 2)
- PALB2 (partner and localizer of BRCA2)
- PDE4D (phosphodiesterase 4D)
- PIGT (phosphatidylinositol glycan anchor biosynthesis class T)
- PITX1 (paired like homeodomain 1)
- PRKAR1A (protein kinase cAMP-dependent type I regulatory subunit alpha)
- RAD51C (RAD51 paralog C)
- RBM10 (RNA binding motif protein 10)
- RBM8A (RNA binding motif protein 8A)
- RECQL4 (RecQ like helicase 4)
- RPL26 (ribosomal protein L26)
- RPS19 (ribosomal protein S19)
- SALL4 (spalt like transcription factor 4)
- SCARF2 (scavenger receptor class F member 2)
- SEMA3E (semaphorin 3E)
- SF3B4 (splicing factor 3b subunit 4)
- SHOX (SHOX homeobox)
- SLX4 (SLX4 structure-specific endonuclease subunit)
- TBX3 (T-box transcription factor 3)
- TBX5 (T-box transcription factor 5)
- TGFB1 (transforming growth factor beta 1)
- TNNI2 (troponin I2, fast skeletal type)
- TNNT3 (troponin T3, fast skeletal type)
- TPM2 (tropomyosin 2)
- TRIP11 (thyroid hormone receptor interactor 11)
- WNT7A (Wnt family member 7A)
- ZBTB16 (zinc finger and BTB domain containing 16)
- ZIC3 (Zic family zinc finger 3)
